Organism: Bos taurus
Source: Gene Ontology annotations
Aspect: biological process
Evidence codes: IEA electronic annotation; ISS sequence or structural similarity

Genes annotated directly (2):
- ZPR1 (ZPR1 zinc finger): involved in, ISS
- VIT (vitrin): involved in, IEA; ISS

Genes annotated directly: involved in, IEA (5):
LOXL3, FOXB1, DLL1, PKD1, SOX12

Further genes annotated to more specific terms (12):
A0A3Q1M683, ASCL1, CHRD, DBX1, DRAXIN, LHX5, LMO4, MNX1, RELN, SMO, TBX20, VSTM5

GO term: spinal cord development
The process whose specific outcome is the progression of the spinal cord over time, from its formation to the mature structure. The spinal cord primarily conducts sensory and motor nerve impulses between the brain and the peripheral nervous tissues.
Identifier: GO:0021510
Parent terms: is a animal gross anatomical part developmental process; part of central nervous system development
Child terms with annotated genes: spinal cord patterning (3); cell differentiation in spinal cord (8); dorsal spinal cord development (2); ventral spinal cord development (7)
